Abnormal urinary amino-acid findings
Homo sapiens, Enrichr library DisGeNET

Set type: genes associated with a disease
Resource: https://www.disgenet.org

Genes (47):
FASTKD2 RRM2B FTCD NEU1 SLC19A2 CLCN5 SCO1 NAGA SUCLA2 HNF4A PET100 PEX5 MT-TN MT-TS1 LMNA KYNU COA7 COX20 HIBCH BCS1L TACO1 COA8 EHHADH TK2 CPS1
GRHPR MARS1 GALE COX6B1 COA5 ZMPSTE24 SLC7A7 COX14 COX10 OTC CASR OCRL UMPS CTNS DHTKD1 HGD GLYCTK PEX1 FH GALT ASL ATP7B
